Organism: Danio rerio
Source: Alliance of Genome Resources disease annotations
Evidence codes: IEA electronic annotation

Associated genes (1):
- nars2 (asparaginyl-tRNA synthetase 2, mitochondrial): implicated via orthology, IEA based on NARS2 (Hsa)

Disease: autosomal recessive nonsyndromic deafness 94
An autosomal recessive nonsyndromic deafness characterized by prelingual profound sensorineural hearing loss that has material basis in homozygous or compound heterozygous mutation in the NARS2 gene on chromosome 11q14.1.
Identifier: DOID:0111641
Synonyms: autosomal recessive deafness 94; DFNB94; HEARING LOSS, AUTOSOMAL RECESSIVE 94
Parent terms: is a autosomal recessive nonsyndromic deafness
